Gene set: 500 genes up-regulated by SARS-CoV-2 in human Calu3 cells at 12h from GSE148729
Species: Homo sapiens
Database: Enrichr library COVID-19 Related Gene Sets 2021
Study: GSE148729
Set type: gene sets from coronavirus studies: infection signatures, host interactors and screen hits
Resource: https://maayanlab.cloud/covid19/

Genes (490):
JUN, PLAUR, CDR2, PPP1R10, CXCL3, BHLHE40, OTUD1, RSRC2, DDX60, CYP2J2, ZNF222, HIVEP2, FILIP1L, ZSWIM6, RBM6, INO80, TIAM2, HERC5, BAZ2B, DHRS2, NT5C3A, HELZ2, SNIP1, ZNF184, PPM1K,
ZNF211, RC3H1, ZNFX1, CSF2, NUAK2, IRAK2, MAP3K14, TAP1, PTGS2, XRN1, ITPKC, PSMB8, NR3C1, DUSP16, TRAF4, RNF31, ELF3, TRIM34, TDRD7, TRIM14, OAS3, IFIH1, EPC1, IRF2, IDO1,
FAM110B, ZNF613, PPP2R2A, CTAGE4, DUSP1, IFI44, ZNF274, ETV7, SECTM1, RNF19B, SEMA3A, LMO2, PNRC1, UIMC1, BBC3, PLEKHA4, ZNF433, DNAJB4, ZNF764, TUFT1, GBP4, STAT2, CSF1, PDE4D, NUB1,
PIM3, FRMD4B, RND3, NKX3-1, DHX58, LGALS9, SPATA2, SLC1A3, PARP9, IFI35, TRIM5, ZEB1, PLPP3, FBXW7, AGAP9, ARID4B, CX3CL1, NRIP1, ZNF224, OASL, SKIL, TSC22D2, ZNF217, KMT2E, ZNF606,
BATF2, BCL6, ARRDC3, ING3, RIGI, PI4K2B, TFAP2A, EDN1, TRA2A, LCA5, PARP10, MASTL, TIPARP, TRIM69, IFIT3, WFDC5, PRR15, DTX3L, CLK1, AGAP5, GBP1, ZFP37, IER3, PRKD2, ATP13A4,
APOL3, ERRFI1, EIF2AK2, PARP12, TOPORS, CMTR1, TICAM1, RSAD2, SOX4, APOL6, IFI6, PCGF5, CXCL1, TRIM31, PDE4B, MTRNR2L8, GABRE, IL6, TRIM38, ABTB2, CFH, ANKHD1-EIF4EBP3, IRF1, FOS, TRIM21,
LAMP3, PELI1, SFSWAP, TNF, SLC25A28, POGZ, MIER1, RASGRP3, CHD2, IFITM2, ARL4A, IFI27, KLF4, MITF, BCL3, SP140L, TRANK1, CCNL1, ZC3H12A, USF1, RBBP8, RPP38, ZNF597, REL, ZC3HAV1,
MTRNR2L1, VCAM1, ADAR, TNFAIP2, TCF7L2, RAB30, ZNF205, DLC1, PRKCE, OPTN, GADD45B, SLC28A3, RBM39, USP43, PMAIP1, PLK2, KBTBD2, RTP4, KLF10, CTAGE9, SHOX2, HDX, IER2, ZDHHC14, CSRNP1,
IL1A, SLC15A3, RGPD6, TRIM22, PGLYRP2, FOSL2, MTMR3, CPEB3, FBXO6, E2F3, SACK1B, ZNF821, CASP7, TNFSF10, TBC1D22B, WEE1, ADM, SNRK, LAP3, EGR2, ZBP1, ARL5B, JUNB, ARL14, TNFAIP3,
HLA-B, RASGEF1B, MX1, CXCR5, RBBP6, TBK1, JMJD1C, FMR1, MXD1, CDK17, USP18, ATOSA, CCDC174, ZNF140, PER1, MTF2, RLF, TRPS1, GBP3, PTGER4, BIRC3, FZD5, CNP, MAP3K1, CPT1B,
ZNF823, RELB, ZNF649, NR4A3, CFB, ZNF672, PHF11, AMOTL2, EPSTI1, NLRC5, IL22RA1, PARP14, MTRNR2L10, PIP5K1A, APOL2, CYLD, MRGBP, IFNL3, VCPKMT, ARHGEF28, USP25, ZSWIM3, ETS2, ATF3, ZFP36L2,
IFI16, IFIT1, CXCL11, IFITM1, SETDB1, CD83, FBXO38, CASP1, ZNF197, AGAP6, RICTOR, PPP1R15A, EGR1, THEMIS2, IL15RA, TGIF1, SAMD9L, PARD6B, TREX1, MYD88, SP100, SPRY2, CWC25, RABGAP1L, PPP4R4,
HERC6, SOX9, YTHDC1, MOV10, GTF2B, MAP3K8, NEURL3, CPEB2, FRS2, ZSWIM4, CCL20, IL15, FOSB, RBCK1, DAPP1, PLSCR1, ZNF416, IFIT5, IFNL1, LTB, DUSP8, AKAP8L, CXCL10, ZNF16, ZMYM2,
CLK2, PARP8, RBM11, CCL2, BRF2, MTRNR2L6, NCOA7, AHR, NFE2L2, CH25H, UBE2L6, RNF111, TRIM25, ADRB2, ZCCHC2, ZNF564, BST2, RIPK2, CLK4, C4A, ZC3H12C, CMPK2, SIX1, RHOB, NFKBIZ,
TLDC2, TYMP, CXCL2, CCNT2, NPFFR2, NMI, COL16A1, IFNL2, SEC16B, TXNIP, CDKN2B, DDX47, HAND1, RBM5, MX2, ZNF267, ZBTB10, HSH2D, IFIT2, SQSTM1, BTN3A3, ZNF180, PPP1R15B, STX19, ARHGEF38,
TRIM26, CARD16, DYRK1A, IKZF2, IFITM3, TLK2, MB21D2, NEDD9, KLF3, EFNA1, ANKRD33B, BMP2, MOB3C, ISG15, IL32, ZNF830, HLA-F, ZFP36, DDX60L, RCAN1, DUSP10, OAS2, SESN2, MLKL, FLRT3,
THUMPD2, BDNF, RUFY4, SAMHD1, SERTAD1, SLC25A25, GATA3, GTPBP2, BTN3A1, CD274, TAP2, SERTAD2, GPBP1, N4BP1, GDF15, GATA6, SAMD9, GMPR, NFKBIA, LATS2, SMAD7, OAS1, ZNF92, NOD1, IFNB1,
DUSP6, SHROOM3, KDM6A, TP53BP2, PTBP2, CIMAP1B, OVOL1, UBA7, BDKRB2, IRF7, PIM1, STAT1, BMF, ZNF627, PSMB9, SLFN5, PDZD2, SOCS1, XAF1, GTF2H4, EXT1, NFKBIE, TMEM140, PTX3, NFIL3,
PNPT1, REC8, ISG20, MT2A, TLR3, ARID5B, IRF9, OGFR, PML, GORAB, RRAD, ZBTB17, CBX4, INTS6, MSL2, ZNF436, RP9, SP110, JAK2, MTMR10, CLCF1, IFI44L, TRAF1, HES1, BRD2,
AZI2, ACKR4, INHBA, TMEM51, ITGAM, KANSL1, YOD1, MED26, PLEKHF2, SERTAD3, AMBRA1, PELI2, RNF213, UGCG, ZNF689
